# CACCUCC

Organism: Homo sapiens
Source: miEAA, miRBase Seed family mature

microRNAs (1):
- hsa-miR-1306-5p
